GO term: positive regulation of 1-phosphatidyl-1D-myo-inositol 4,5-bisphosphate biosynthetic process
Species: Bos taurus
Database: Gene Ontology annotations
Description: Any process that activates or increases the frequency, rate or extent of 1-phosphatidyl-1D-myo-inositol 4,5-bisphosphate biosynthetic process.
Identifier: GO:1902648
Synonyms: positive regulation of 1-phosphatidyl-1D-myo-inositol 4,5-bisphosphate anabolism; positive regulation of 1-phosphatidyl-1D-myo-inositol 4,5-bisphosphate biosynthesis; positive regulation of 1-phosphatidyl-1D-myo-inositol 4,5-bisphosphate formation; positive regulation of 1-phosphatidyl-1D-myo-inositol 4,5-bisphosphate synthesis; up regulation of 1-phosphatidyl-1D-myo-inositol 4,5-bisphosphate anabolism; up regulation of 1-phosphatidyl-1D-myo-inositol 4,5-bisphosphate biosynthesis
Parent terms: is a positive regulation of phospholipid biosynthetic process; is a regulation of 1-phosphatidyl-1D-myo-inositol 4,5-bisphosphate biosynthetic process
Regulates: positively regulates 1-phosphatidyl-1D-myo-inositol 4,5-bisphosphate biosynthetic process
Aspect: biological process
Evidence codes: IEA electronic annotation

Genes annotated directly (2):
- PLCH2 (phospholipase C eta 2): involved in, IEA
- DGKH (diacylglycerol kinase eta): involved in, IEA
